Disease: paranoid schizophrenia
Species: Rattus norvegicus
Database: Rat Genome Database disease ontology annotations
Description: A schizophrenia characterized by delusions or auditory hallucinations of persecution or being plotted against without thought disorder, disorganized behavior, or affective flattening.
Identifier: DOID:1229
Synonyms: chronic paranoid schizophrenia; paranoid schizophrenias; paranoid type schizophrenia; paranoid type schizophrenia subchronic state; paraphrenia - late; paraphrenic schizophrenia
Parent terms: is a schizophrenia
Evidence codes: ISO sequence orthology

Genes annotated directly (5):
- Kcnn3 (potassium calcium-activated channel subfamily N member 3): ISO PMID:12007452
- Dpysl2 (dihydropyrimidinase-like 2): ISO from CTD PMID:17105906
- Hspa1b (heat shock protein family A (Hsp70) member 1B): susceptibility, ISO PMID:23893339
- Pax6 (paired box 6): ISO PMID:10376119
- Hspa1a (heat shock protein family A (Hsp70) member 1A): susceptibility, ISO PMID:23893339
